male infertility
Homo sapiens, Harmonizome dataset HPO Gene-Disease Associations

Link: http://compbio.charite.de/hpoweb/showterm?id=HP:0003251
Set type: phenotype
Association: gene-phenotype associations by mapping disease genes to disease phenotypes
Measurement: association by data aggregation

Genes (11):
- AMHR2 (anti-Mullerian hormone receptor type 2)
- CTNS (cystinosin, lysosomal cystine transporter)
- PTPN11 (protein tyrosine phosphatase non-receptor type 11)
- AURKC (aurora kinase C)
- CATSPER1 (cation channel sperm associated 1)
- LHB (luteinizing hormone subunit beta)
- DNAI2 (dynein axonemal intermediate chain 2)
- DNAAF5 (dynein axonemal assembly factor 5)
- CFTR (CF transmembrane conductance regulator)
- AMH (anti-Mullerian hormone)
- DNAI1 (dynein axonemal intermediate chain 1)
